Organism: Mus musculus
Source: miEAA, GO Annotations indirect mature

microRNAs (153):
mmu-let-7b-5p, mmu-miR-10a-5p, mmu-miR-10b-5p, mmu-miR-1192, mmu-miR-1195, mmu-miR-1199-5p, mmu-miR-124-3p, mmu-miR-129-1-3p, mmu-miR-129-2-3p, mmu-miR-129-5p, mmu-miR-1306-5p, mmu-miR-133a-3p, mmu-miR-136-5p, mmu-miR-145a-5p, mmu-miR-149-5p, mmu-miR-153-3p, mmu-miR-15a-5p, mmu-miR-17-5p, mmu-miR-181a-5p, mmu-miR-182-5p, mmu-miR-185-5p, mmu-miR-188-5p, mmu-miR-1896, mmu-miR-190a-5p, mmu-miR-1930-5p,
mmu-miR-1931, mmu-miR-1942, mmu-miR-1943-5p, mmu-miR-19b-3p, mmu-miR-1a-3p, mmu-miR-1b-5p, mmu-miR-201-5p, mmu-miR-203-3p, mmu-miR-204-5p, mmu-miR-206-3p, mmu-miR-207, mmu-miR-210-3p, mmu-miR-211-5p, mmu-miR-2136, mmu-miR-214-3p, mmu-miR-216a-5p, mmu-miR-216b-5p, mmu-miR-218-5p, mmu-miR-223-3p, mmu-miR-23a-3p, mmu-miR-23b-3p, mmu-miR-24-3p, mmu-miR-26a-5p, mmu-miR-27b-3p, mmu-miR-28b,
mmu-miR-28c, mmu-miR-297a-5p, mmu-miR-297b-3p, mmu-miR-298-5p, mmu-miR-29a-3p, mmu-miR-29b-3p, mmu-miR-29c-3p, mmu-miR-301b-3p, mmu-miR-3064-5p, mmu-miR-3065-5p, mmu-miR-3071-5p, mmu-miR-3078-5p, mmu-miR-3084-3p, mmu-miR-3085-3p, mmu-miR-3089-5p, mmu-miR-3097-5p, mmu-miR-30e-5p, mmu-miR-31-5p, mmu-miR-3110-5p, mmu-miR-324-3p, mmu-miR-327, mmu-miR-329-3p, mmu-miR-335-3p, mmu-miR-339-3p, mmu-miR-339-5p,
mmu-miR-340-5p, mmu-miR-343, mmu-miR-344d-3p, mmu-miR-344e-3p, mmu-miR-3470b, mmu-miR-3473a, mmu-miR-3473c, mmu-miR-3475-3p, mmu-miR-34a-5p, mmu-miR-34b-5p, mmu-miR-34c-5p, mmu-miR-3572-3p, mmu-miR-362-3p, mmu-miR-362-5p, mmu-miR-410-3p, mmu-miR-425-5p, mmu-miR-450b-5p, mmu-miR-466a-3p, mmu-miR-466d-3p, mmu-miR-466d-5p, mmu-miR-466e-3p, mmu-miR-466f, mmu-miR-466f-3p, mmu-miR-466h-5p, mmu-miR-466i-5p,
mmu-miR-466j, mmu-miR-466k, mmu-miR-466l-5p, mmu-miR-466m-5p, mmu-miR-466n-3p, mmu-miR-466n-5p, mmu-miR-466q, mmu-miR-467f, mmu-miR-467g, mmu-miR-489-3p, mmu-miR-495-3p, mmu-miR-5104, mmu-miR-5110, mmu-miR-5114, mmu-miR-5123, mmu-miR-5125, mmu-miR-5133, mmu-miR-541-5p, mmu-miR-544-5p, mmu-miR-574-5p, mmu-miR-592-5p, mmu-miR-6365, mmu-miR-665-3p, mmu-miR-669a-5p, mmu-miR-669b-5p,
mmu-miR-669c-3p, mmu-miR-669f-3p, mmu-miR-669f-5p, mmu-miR-669l-5p, mmu-miR-669m-3p, mmu-miR-669m-5p, mmu-miR-669n, mmu-miR-669p-5p, mmu-miR-680, mmu-miR-706, mmu-miR-7073-3p, mmu-miR-709, mmu-miR-712-5p, mmu-miR-741-3p, mmu-miR-742-3p, mmu-miR-758-3p, mmu-miR-761, mmu-miR-764-5p, mmu-miR-7a-5p, mmu-miR-7b-5p, mmu-miR-804, mmu-miR-8103, mmu-miR-873a-5p, mmu-miR-875-3p, mmu-miR-876-5p,
mmu-miR-882, mmu-miR-883b-5p, mmu-miR-9-5p

microRNA set: sarcolemma (GO:0042383)
